# RPS6KA3 (ribosomal protein S6 kinase A3)

Organism: Homo sapiens
Source: KEA3, PhosphoSitePlus 2021 library
Content: substrates from PhosphoSitePlus

Substrates (37):
- BAD (BCL2 associated agonist of cell death)
- RANBP3 (RAN binding protein 3)
- H3C1 (H3 clustered histone 1)
- RRN3 (RNA polymerase I transcription factor RRN3)
- GSK3B (glycogen synthase kinase 3 beta)
- EPHA2 (EPH receptor A2)
- CIC (capicua transcriptional repressor)
- KCNK3 (potassium two pore domain channel subfamily K member 3)
- TH (tyrosine hydroxylase)
- H2BC3 (H2B clustered histone 3)
- CASP8 (caspase 8)
- LCP1 (lymphocyte cytosolic protein 1)
- DAPK1 (death associated protein kinase 1)
- ESR1 (estrogen receptor 1)
- GSK3A (glycogen synthase kinase 3 alpha)
- TINF2 (TERF1 interacting nuclear factor 2)
- TBX21 (T-box transcription factor 21)
- SLC9A3 (solute carrier family 9 member A3)
- EIF2AK2 (eukaryotic translation initiation factor 2 alpha kinase 2)
- PPP1R3A (protein phosphatase 1 regulatory subunit 3A)
- MAP3K5 (mitogen-activated protein kinase kinase kinase 5)
- RPS6 (ribosomal protein S6)
- NFKBIA (NFKB inhibitor alpha)
- RELA (RELA proto-oncogene, NF-kB subunit)
- CREB1 (cAMP responsive element binding protein 1)
- ATF4 (activating transcription factor 4)
- FOXN2 (forkhead box N2)
- VGLL1 (vestigial like family member 1)
- EIF2S1 (eukaryotic translation initiation factor 2 subunit alpha)
- STMN1 (stathmin 1)
- WWC1 (WW and C2 domain containing 1)
- H2AX (H2A.X variant histone)
- MYL12A (myosin light chain 12A)
- STAT3 (signal transducer and activator of transcription 3)
- NFATC4 (nuclear factor of activated T cells 4)
- FGFR1 (fibroblast growth factor receptor 1)
- YBX1 (Y-box binding protein 1)
